Organism: Mus musculus
Source: Gene Ontology annotations
Aspect: biological process
Evidence codes: ISO sequence orthology

Genes annotated directly (1):
- Pyy (peptide YY): involved in, ISO

Further genes annotated to more specific terms (20):
- Gpr45 (G protein-coupled receptor 45)
- Ghsr (growth hormone secretagogue receptor)
- Adcy3 (adenylate cyclase 3)
- Npff (neuropeptide FF-amide peptide precursor)
- Cck (cholecystokinin)
- Ppara (peroxisome proliferator activated receptor alpha)
- Ucn (urocortin)
- Bbs2 (Bardet-Biedl syndrome 2)
- Gdf15 (growth differentiation factor 15)
- Cartpt (CART prepropeptide)
- Bbs4 (Bardet-Biedl syndrome 4)
- Lep (leptin)
- Mc4r (melanocortin 4 receptor)
- Gfral (GDNF family receptor alpha like)
- Nenf (neuron derived neurotrophic factor)
- Nucb2 (nucleobindin 2)
- Mkks (McKusick-Kaufman syndrome)
- Pomc (pro-opiomelanocortin-alpha)
- Spx (spexin hormone)
- Gcg (glucagon)

GO term: negative regulation of response to food
Any process that stops, prevents, or reduces the frequency, rate or extent of a response to a food stimulus.
Identifier: GO:0032096
Synonyms: down regulation of response to food; down-regulation of response to food; downregulation of response to food
Parent terms: is a regulation of response to food; is a negative regulation of response to nutrient levels
Regulates: negatively regulates response to food
Child terms with annotated genes: negative regulation of appetite (20)
